Gene set: LINC01526
Species: Homo sapiens
Database: Enrichr library lncHUB lncRNA Co-Expression
Set type: genes whose expression correlates most with the named gene across public RNA-seq samples
Resource: https://amp.pharm.mssm.edu/lnchub/

Genes (100):
PPM1M, SIGLEC7, MRPS10, MTHFD1L, MARCO, APOBEC3H, GRM1, CYP27A1, CCND3, DOK2, PLAGL1, FTL, COP1, MICAL1, FRS3, GSTO1, GNGT2, CD86, POSTN, IL26, CARD16, IGFLR1, MAN2B1, SLAMF8, MDFI,
C1QA, CCL18, NR1H3, NAGLU, FUCA2, AMDHD2, BAX, EVI2A, IFI30, C1orf162, PLEKHO2, STX11, VKORC1, TIPE2, NAGA, LMX1A, ACKR4, PLA2G15, GCHFR, PKD2L1, CTSZ, PARVB, PSMB10, CD300LF, HEXB,
B4GALNT1, METTL13, HEXA, HLA-DRB1, VAMP5, LST1, MSR1, PTTG2, FAM50A, ENTHD1, ATOX1, HECA, DYRK2, PSMC3IP, OSCAR, LY96, MCEMP1, MRPL27, C1QB, CCDC28A, MEDAG, TOMM6, SLC15A3, PIP4K2C, RAB32,
SF3B5, RNF181, PILRA, FBXO30, PDGFRL, GM2A, SLC26A10P, SPI1, NCF2, TYROBP, IGSF6, PLEKHO1, COMMD4, LILRB3, CCDC107, CD68, MS4A4A, ADGRF2P, MCOLN1, CEMP1, IFI35, DNAJC17, GBGT1, GRN, HCST
